# protoporphyrinogen oxidase activity, oxygen as acceptor

Organism: Drosophila melanogaster
Source: Gene Ontology annotations
Aspect: molecular function
Evidence codes: IBA biological aspect of ancestor; IEA electronic annotation; ISS sequence or structural similarity

Catalysis of the reaction: 3 O2 + protoporphyrinogen IX = 3 H2O2 + protoporphyrin IX.

Genes annotated directly (1):
- Ppox (Protoporphyrinogen oxidase): enables, IEA; ISS; IBA

Identifier: GO:0004729
Synonyms: oxygen-dependent protoporphyrinogen oxidase activity
Parent terms: is a oxidoreductase activity, acting on the CH-CH group of donors, oxygen as acceptor; is a protoporphyrinogen oxidase activity
